Set: PMC6436215-13073 2019 626 MOESM2 ESM.xlsx-PCM-IRF2 IRF2
Species: Homo sapiens
Database: Enrichr library Rummagene transcription factors
Study: PMC6436215
Set type: gene sets mined from supplementary tables of open-access papers
Resource: https://rummagene.com/

Genes (202):
ALDH9A1, APOE, ARHGAP12, ARHGAP26, ARHGAP29, ARHGAP44, ARHGDIA, ARHGEF11, ARPC1B, ARSB, ATG7, ATP6V0A1, ATP6V0D2, ATP6V1H, B4GALT2, B4GALT6, B4GALT7, B4GAT1, BAMBI, BBS10, BCAN, BIN1, BLNK, BSG, C3,
CALD1, CAMK4, CAPN1, CAPZB, CASP4, CASP5, CAST, CBL, CCAR1, CCL20, CCNE2, CCNH, CD99, CDC16, CDC42EP3, CDK2, CDK6, CEBPD, CENPX, CEP70, CFI, CFTR, CH25H, CHSY3, CLDN1,
CNKSR1, COL13A1, COL27A1, COL2A1, COL3A1, COL4A2, COL6A1, COL8A1, COL9A3, CPSF2, CRADD, CRB3, CRK, CSK, CTNND1, CTTN, CWC22, DCUN1D2, DDX4, DDX49, DECR2, DNA2, DNAJA1, DNAJC8, DOCK2,
DPYD, DPYSL2, DPYSL3, EBI3, EIF3E, EIF3G, EPHA7, ERBB3, EXOC2, EXOSC1, F10, FABP4, FAU, FBXL5, FBXO10, FBXW8, FCER1A, FGF2, FGFR1, FGR, FOS, FYN, FZD3, GBP1, GBP2,
GBP3, GNB4, GNG2, GNMT, GRIA1, GRIA2, GRPEL1, GRPEL2, GTF2F2, GTF3C4, GYS2, HDAC8, HEATR1, HIF1AN, HNRNPK, HNRNPM, HSPA4L, IDH1, IFITM2, IFITM3, IL18, IMP3, INO80, IRF6, ITGA3,
ITGB1, ITGB7, ITK, JAG1, JUNB, KDM2B, KERA, KIF5A, KPNA4, KRT19, LAMC1, LEO1, LTA, LTBR, LY96, MAGOH, MAP3K7, MAPK8, MED31, MEN1, MMP2, MRPS31, MTA1, MYB, MYH9,
NCKAP1L, NDUFB10, NECTIN3, NMB, NOTCH1, NPFF, NPW, NR1H4, OSMR, OXTR, PAK3, PARP2, PAX6, PCCB, PDE1C, PLA2G12A, PLEK, POLR1B, PPP1CC, PPP2R2A, PPP2R5A, PRKCA, PXN, RAB9B, RACK1,
RARA, RCC2, RHOV, RIOK1, RORC, RPL18, SEMA4A, SGPP2, SHPRH, SLC38A2, SLN, SMPD1, SP1, SSRP1, SUMO1, TCF12, THRA, TLR7, TNKS2, TRIM25, TULP1, UHRF2, WARS1, WDR3, WIPI1,
WNT4, WNT7B
